Organism: Homo sapiens
Source: ChEA3 tissue library, skin
Content: genes co-expressed with the factor in samples of this tissue

Co-expressed genes (300):
ZYX, TMEM184B, AP2A1, SORBS3, AKT1S1, EVI5L, ZNF865, SDF4, PEA15, CD151, TLE5, GJD3, SCAF1, RAB11FIP5, GNAI2, RAB5C, GRINA, ZNF358, FKBP8, MAPKAPK2, NUCB1, PIP5K1C, ERGIC1, MLLT1, CDC42EP1,
DAPK3, WIZ, MAP2K2, RIC8A, PDLIM7, ZFAND3, ELK1, GNB2, ARHGDIA, TNFRSF1A, HSF1, MGAT4B, B4GALT2, SCYL1, EPN1, MAP7D1, SLC39A13, GNA11, RAB35, LMF2, PLXNB2, BTBD2, EHD2, PRKACA, CYB5R3,
MYO1C, P4HB, SCAMP4, ZBTB45, RELA, BCAR1, ZC3H7B, ZNF777, UBXN6, G6PD, CTIF, HOMER3, GNA12, PNPLA2, MAF1, ABL1, DLST, GSK3A, ECE1, MRC2, SLC12A4, RRAS, CDC42EP5, NDST1, QSOX1,
LRP10, PLPPR2, SRC, PPP1R18, SH3GL1, RAB1B, TRIM8, ATXN7L3, PPP1R9B, BCL9L, CTDNEP1, CARM1, YKT6, DLGAP4, UBTD1, CIZ1, MAPK7, ST6GALNAC6, PNPLA6, TADA3, RAB11B, VPS37C, CHPF, VASN, VASP,
LOXL1, TGFB1, REXO1, SZRD1, CALM3, CDK16, ZDHHC1, PTK7, TSPAN4, CAPNS1, GPC1, RFNG, MGAT1, STX5, MED16, GLIS2, RBM42, CSNK1G2, TPD52L2, CUEDC1, CDIPT, CLPTM1, DMPK, STC2, SEC61A1,
PFN1, DRAP1, PTMS, ATN1, SLC75A1, LAMP1, SIX5, BAX, MTSS2, TRAF7, SYDE1, FZR1, DAP, CAPZB, MYL9, CHMP4B, INF2, POFUT2, TBKBP1, ARHGAP23, MBOAT7, PACS1, TEAD3, ABHD8, SGTA,
CCDC106, EHD1, OTUD5, CORO1B, A4GALT, LASP1, TAF6, NIBAN2, PTPN23, RRBP1, CANT1, KCTD17, FAM234A, SURF4, SLC39A7, UBALD1, BOK, CLIP2, CHMP1A, UBE2J2, MXRA7, PPP2R5B, CNTNAP1, SSBP4, ZNF653,
RTL8C, CERCAM, CNOT12, TSC22D4, STRN4, CHPF2, CNOT3, CAMTA2, MED25, FKBP10, PIEZO1, SLC16A3, KLF16, EVA1B, UBE2Z, RIPOR1, ZNF787, ARHGEF2, NACC1, PGAP6, NELFB, HDAC7, MARK4, SELENON, ARSA,
SERPINH1, LRRC73, DLG4, DDA1, MYPOP, RANBP3, SLC52A2, EMILIN1, SHC1, ADGRA2, PLD3, TMEM250, RIN3, STUB1, NHERF2, LZTS2, IGFBP4, TNIP2, GAS6, PIK3R2, SLC38A10, ZER1, PCBP4, TMED9, IMPDH1,
SH3BP5L, ATF5, HGS, TMEM240, SHKBP1, PSKH1, STARD3, CEBPB, PPP6R1, CIC, SCARF2, COL16A1, TMUB1, FPGS, MLF2, AC005943.2, PPDPF, SPEG, ACTN1, TMEM256-PLSCR3, ZC3H3, FBRS, RAB11FIP3, TNFRSF12A, PTPA,
BMP1, PPP1R12C, JDP2, ARL8A, LRFN4, ISY1-RAB43, CD81, WDTC1, KIRREL1, SNAPC2, AP2A2, CCDC85B, PLEKHM2, COL6A2, TRIP10, MXRA8, ARAF, CD276, GRN, CD248, SHISA4, TMEM129, NME4, ERF, DOHH,
DBN1, LY6E, EFEMP2, MMP14, IQSEC2, PDAP1, MYDGF, FLNA, GPR137, FLII, CCDC9, SHISA5, COL6A1, CSF1, CTDSP1, CAVIN1, TRIOBP, ARHGEF25, MAN2B2, STK11, TRIP6, NLGN2, OSBPL5, COPE, CTB-50L17.10

Transcription factor: TFE3 (transcription factor binding to IGHM enhancer 3)
